Organism: Drosophila melanogaster
Source: singleCellBase
Tissue: Brain

Markers, PMID 32238425 (1):
- side-II (sidestep II)

Cell type: T4_t5a, d, Brain
Papers: A combinatorial code of transcription factors specifies subtypes of visual motion-sensing neurons in Drosophila
